complement binding
Homo sapiens, Gene Ontology annotations

Binding to a component or product of the complement cascade.

Identifier: GO:0001848
Parent terms: is a protein binding
Child terms with annotated genes: complement component C1q complex binding (8); complement component C3a binding (1); complement component C3b binding (11); complement component C4b binding (2)
Aspect: molecular function
Evidence codes: IBA biological aspect of ancestor; IDA direct assay; IEA electronic annotation; IPI physical interaction; TAS traceable author statement

Genes annotated directly (7):
- C4A (complement C4A (Chido/Rodgers blood group)): enables, IEA
- C4B (complement C4B (Chido/Rodgers blood group)): enables, IDA PMID:2395880; IEA
- C8A (complement C8 alpha chain): enables, IEA
- CD59 (CD59 molecule (CD59 blood group)): enables, IBA
- CFB (complement factor B): enables, TAS PMID:11367526
- CR1 (complement C3b/C4b receptor 1 (Knops blood group)): enables, IEA
- CR2 (complement C3d receptor 2): enables, IDA PMID:11034390; IEA

Complexes and other annotated entities (1):
- Complement C3b complex: enables, IPI PMID:21205667

Further genes annotated to more specific terms (18):
- ITGAM (integrin subunit alpha M)
- MEGF10 (multiple EGF like domains 10)
- CFH (complement factor H)
- PHB1 (prohibitin 1)
- CD93 (CD93 molecule)
- VSIG4 (V-set and immunoglobulin domain containing 4)
- CFHR3 (complement factor H related 3)
- CFHR4 (complement factor H related 4)
- CALR (calreticulin)
- CFHR5 (complement factor H related 5)
- ITGB2 (integrin subunit beta 2)
- CRP (C-reactive protein)
- CFHR1 (complement factor H related 1)
- C1QBP (complement C1q binding protein)
- APCS (amyloid P component, serum)
- MASP2 (MBL associated serine protease 2)
- PTX3 (pentraxin 3)
- CFHR2 (complement factor H related 2)
